Organism: Mus musculus
Source: Mouse Genome Informatics, Mammalian Phenotype annotations of single-gene genotypes

Genes whose perturbation gives this phenotype (2):
- Mir122 (microRNA 122): Mir122<tm1.1Apts>/Mir122<tm1.1Apts> PMID:22820290
- Ccr5 (C-C motif chemokine receptor 5): Ccr5<tm1Kuz>/Ccr5<tm1Kuz> PMID:19603542

Phenotype: abnormal Ito cell morphology
any structural anomaly of the fat-storing cells that line the hepatic sinusoids
Identifier: MP:0008990
Synonyms: abnormal hepatic lipocytes; abnormal hepatic stellate cell morphology
Parent terms: is a abnormal liver perisinusoidal space morphology
